C5orf34
Homo sapiens, miEAA, NPInter mature

microRNAs (35):
hsa-miR-125b-2-3p, hsa-miR-148a-3p, hsa-miR-181b-3p, hsa-miR-195-3p, hsa-miR-205-3p, hsa-miR-223-3p, hsa-miR-300, hsa-miR-31-5p, hsa-miR-3144-3p, hsa-miR-3145-3p, hsa-miR-338-3p, hsa-miR-381-3p, hsa-miR-4277, hsa-miR-4289, hsa-miR-448, hsa-miR-487b-3p, hsa-miR-493-3p, hsa-miR-493-5p, hsa-miR-520g-3p, hsa-miR-520h, hsa-miR-548a-3p, hsa-miR-548a-5p, hsa-miR-548b-3p, hsa-miR-548c-3p, hsa-miR-548d-3p,
hsa-miR-548i, hsa-miR-548j-5p, hsa-miR-548t-5p, hsa-miR-548w, hsa-miR-561-3p, hsa-miR-590-3p, hsa-miR-607, hsa-miR-628-3p, hsa-miR-875-3p, hsa-miR-96-3p
